heart valve hypoplasia
Mus musculus, Mouse Genome Informatics, Mammalian Phenotype annotations of single-gene genotypes

decrease in the number of normal cells in normal arrangement in any of the heart valves, typically resulting in decreased size

Identifier: MP:0000287
Synonyms: hypoplastic heart valves
Parent terms: is a abnormal heart valve morphology
Child terms with annotated genes: atrioventricular valve hypoplasia (8); semilunar valve hypoplasia (2)

Genes whose perturbation gives this phenotype (1):
- Pgap2 (post-GPI attachment to proteins 2): Pgap2<clpex>/Pgap2<tm1a(EUCOMM)Wtsi> PMID:31232685

Further genes annotated to more specific terms (8):
b2b1709Clo, b2b1432Clo, b2b913Clo, b2b464Clo, b2b635Clo, b2b1639Clo, b2b520Clo, b2b1519Clo
